Gene set: decreased brain weight
Species: Mus musculus (genes given as human orthologs)
Database: Harmonizome dataset MPO Gene-Phenotype Associations
Description: lower than average weight of the brain (Mammalian Phenotype Ontology, MP_0002175)
Link: http://www.informatics.jax.org/searches/Phat.cgi?id=MP:0002175
Set type: phenotype
Association: gene-phenotype associations from phenotyping studies of knockout mice
Measurement: association by various assays depending on phenotype

Genes (49):
NDE1, ASPM, SYN2, TERT, SLC2A1, CACNA2D2, GHR, B4GALT2, SIRT1, ASS1, RERE, HAP1, CPAP, PPT2, KIF14, GNPAT, SHH, SFRP1, DEDD, PLPPR4, NPC1, MBD1, NRDC, CERS1, TG,
OTX1, UBE3A, HSD17B2, MECP2, BCKDK, HTRA2, ZDHHC13, CTSF, APP, AKT3, CIT, ZDHHC17, PPT1, HDAC2, ATXN1, PIKFYVE, PFDN5, LAMA2, TKT, SCN1A, VAMP7, DYRK1A, CAV1, ATR
